Gene list: col4a4
Species: Homo sapiens
Database: Harmonizome dataset GeneRIF Biological Term Annotations
Description: collagen, type IV, alpha 4. This gene encodes one of the six subunits of type IV collagen, the major structural component of basement membranes. This particular collagen IV subunit, however, is only found in a subset of basement membranes. Like the other members of the type IV collagen gene family, this gene is organized in a head-to-head conformation with another type IV collagen gene so that each gene pair shares a common promoter. Mutations in this gene are associated with type II autosomal recessive Alport syndrome (hereditary glomerulonephropathy) and with familial benign hematuria (thin basement membrane disease). Two transcripts, differing only in their transcription start sites, have been identified for this gene and, as is common for collagen genes, multiple polyadenylation sites are found in the 3' UTR. [provided by RefSeq, Jul 2008] (NCBI Entrez Gene Database, 1286)
Set type: biological term
Association: gene-biological term associations from literature-supported statements describing functions of genes
Measurement: association by literature curation

Genes (4):
CERT1, COL4A3, COL4A4, COL4A5
